leukocyte
Danio rerio, Alliance of Genome Resources curated wild-type expression

An achromatic cell of the myeloid or lymphoid lineages, found in blood or other tissue.

Identifier: ZFA:0009309
Synonyms: immune cell; leucocyte; white blood cell
Parent terms: is a anatomical entity; is a hematopoietic cell; is a motile cell; part of immune system
Child terms with annotated genes: professional antigen presenting cell (69); myeloid leukocyte (22); mononuclear cell (98)
Aspect: zebrafish anatomy

Genes expressed here (19):
- spi1b (Spi-1 proto-oncogene b): (Segmentation:20-25 somites, RNA in situ) PMID:24008197; (Larval:Day 5, immunohistochemistry) PMID:17875807
- jak3 (Janus kinase 3 (a protein tyrosine kinase, leukocyte)): (Adult, RT-PCR) PMID:36291730
- cd8a (CD8 subunit alpha): (Adult, RT-PCR) PMID:17194477
- lcp1 (lymphocyte cytosolic protein 1 (L-plastin)): (Segmentation:26+ somites, RNA in situ) PMID:19139076; (Segmentation:26+ somites, RNA in situ) PMID:24591202; 15 more
- il12bb (interleukin 12B, b): (Adult, RT-PCR) PMID:21324528
- eomesa (eomesodermin homolog a): (Adult, RT-PCR) PMID:17194477
- wasb (WASP actin nucleation promoting factor b): (Larval:Protruding-mouth, RNA in situ) PMID:18782862
- lyz (lysozyme): (Hatching:Long-pec, RNA in situ) PMID:39334830; (Hatching:Long-pec, RNA in situ) PMID:19139076; 6 more
- il23a: (Adult, RT-PCR) PMID:21324528
- fcer1gl (Fc receptor, IgE, high affinity I, gamma polypeptide like): (Larval:Days 7-13, RNA in situ) PMID:20849876
- fcer1g (Fc epsilon receptor IgFc epsilon receptor Ig): (Larval:Days 7-13, RNA in situ) PMID:20849876
- coro1a (coronin 1A): (Larval:Protruding-mouth, RNA in situ) PMID:26300447
- eomesb (eomesodermin homolog b): (Adult, RT-PCR) PMID:17194477
- mmp9 (matrix metallopeptidase 9): (Hatching:Long-pec, RNA in situ) PMID:24835394; (Pharyngula:Prim-5, RNA in situ) PMID:19133284
- wasa (WASP actin nucleation promoting factor a): (Larval:Protruding-mouth, RNA in situ) PMID:18782862
- ddx41 (DEAD-box helicase 41): (Adult, immunohistochemistry) PMID:29942316
- mpx (myeloid-specific peroxidase): (Segmentation:20-25 somites, RNA in situ) PMID:24008197
- trac (T cell receptor alpha constant): (Adult, RT-PCR) PMID:17194477
- cd4-1 (CD4-1 molecule): (Adult, immunohistochemistry) PMID:26083432

Further genes annotated to more specific terms (97):
mpp1, irf8, drl, ncf1, ctsba, rac2, dock2, nkl.1, si:ch73-208g10.1, mpeg1.1, tyrobp, csf3a, rag2, sla1a, mfap4.2, pls1, npsn, cxcr3.1, il12ba, mfap4.13, ighm, adora2aa, hsd3b7, apoeb, cd247,
lygl1, ctss2.2, lta4h, prdx5, bcl2l1, gcm2, hvcn1, gpr84, lck, trbc1, havcr1, rhof, cd74a, nkl.2, mafbb, mmp13a.1, ikzf1, pycard, runx1, cybb, cebpb, nkl.3, ptpn6, dram1, adam8a,
clic2, csf1ra, ctsc, csf3r, emilin2a, baxa, dhrs9, lgals9l1, rhogb, cebp1, gsr, cd86, cfp, il7r, nrros, fermt3a, etv6, csf1rb, il4r.1, samsn1a, cxcr3.2, cd22, cd247l, lgals3bp.1, hcst,
trbc2, tcirg1b, il4r.2, ight2, ly75, csf3b, srgn, cebpa, itm2bb, pax5, rag1, bcl2a, zgc:152830, cd209, nitr9, si:ch211-197h24.9, ctsz, actb1, cd83, foxp3a, mfap4.1, pgd
